REACTOME_CS_GAG_BIOSYNTHESIS
Mus musculus, MSigDB 2026.2.Mm, Reactome pathways

CS-GAG biosynthesis

Exact source: R-MMU-2022870

Members (20):
- Bcan (brevican)
- Bgn (biglycan)
- Chpf (chondroitin polymerizing factor)
- Chpf2 (chondroitin polymerizing factor 2)
- Chst11 (carbohydrate sulfotransferase 11)
- Chst12 (carbohydrate sulfotransferase 12)
- Chst13 (carbohydrate sulfotransferase 13)
- Chst15 (carbohydrate sulfotransferase 15)
- Chst3 (carbohydrate sulfotransferase 3)
- Chst7 (carbohydrate sulfotransferase 7)
- Chst9 (carbohydrate sulfotransferase 9)
- Chsy1 (chondroitin sulfate synthase 1)
- Chsy3 (chondroitin sulfate synthase 3)
- Csgalnact1 (chondroitin sulfate N-acetylgalactosaminyltransferase 1)
- Csgalnact2 (chondroitin sulfate N-acetylgalactosaminyltransferase 2)
- Cspg4 (chondroitin sulfate proteoglycan 4)
- Cspg5 (chondroitin sulfate proteoglycan 5)
- Dcn (decorin)
- Ust (uronyl-2-sulfotransferase)
- Vcan (versican)
